Organism: Drosophila melanogaster
Source: Gene Ontology annotations
Aspect: molecular function
Evidence codes: IBA biological aspect of ancestor; IDA direct assay; IEA electronic annotation; IMP mutant phenotype; IPI physical interaction; ISM sequence model

Genes annotated directly (8):
- Pi3K21B (Pi3K21B): enables, IDA PMID:9169420
- drk (downstream of receptor kinase): enables, IPI with csw (part of torso signaling pathway) PMID:9885560; IBA
- CG9098 (uncharacterized protein): enables, IEA
- hwt (heavyweight): enables, IBA
- Cbl (Cbl proto-oncogene): enables, IEA; ISM PMID:9178769
- vap (vacuolar peduncle): enables, IDA PMID:10022880
- by (blistery): enables, IMP PMID:15030759
- csw (corkscrew): enables, IPI with tor (part of torso signaling pathway) PMID:9885560; IBA

GO term: phosphotyrosine residue binding
Binding to a phosphorylated tyrosine residue within a protein.
Identifier: GO:0001784
Parent terms: is a protein phosphorylated amino acid binding
